GO term: amino acid sensor activity
Species: Canis lupus familiaris
Database: Gene Ontology annotations
Description: Binding to and responding, e.g. by conformational change, to changes in the cellular level of an amino acid.
Identifier: GO:0140785
Synonyms: amino acid sensing activity
Parent terms: is a molecular sensor activity
Aspect: molecular function
Evidence codes: IEA electronic annotation

Genes annotated directly (2):
- SAR1A (secretion associated Ras related GTPase 1A): enables, IEA
- SAR1B (secretion associated Ras related GTPase 1B): enables, IEA
